# MAP3K20 (mitogen-activated protein kinase kinase kinase 20)

Organism: Homo sapiens
Source: KEA3, mentha library
Content: binding partners from mentha

Interacting proteins (46):
MAP2K7, RNF19A, MCM7, YWHAZ, ELAVL1, UNC119, ZNF71, TGFBR1, YWHAB, CRMP1, ITSN1, ZFP2, SFN, MYC, EZH2, ZNF593, SRPK2, PKN1, SMARCB1, CCDC69, NEDD4L, ZFP1, VPS33B, ZNF775, IGHM,
MIDN, MAP3K20, YWHAG, MPP1, ZNF746, ZNF660, XRCC1, DDAH2, RBX1, ZWINT, ZNF227, ZNF544, RAB5A, ZNF35, RPL10, ZNF567, CDC42, ZNF33A, PARD6A, RPS6KA5, EMC2
